Organism: Xenopus tropicalis
Source: Gene Ontology annotations
Aspect: molecular function
Evidence codes: IEA electronic annotation

Genes annotated directly (1):
- bhmt: enables, IEA

GO term: betaine-homocysteine S-methyltransferase activity
Catalysis of the reaction: L-homocysteine + glycine betaine = N,N-dimethylglycine + L-methionine.
Identifier: GO:0047150
Parent terms: is a S-methyltransferase activity
